# PMC6005849 F7

Organism: Homo sapiens
Source: Enrichr library PFOCR Pathways 2023
Set type: genes read from a pathway figure of a published paper
Resource: https://pfocr.wikipathways.org/

Genes (11):
- RHEB (Ras homolog, mTORC1 binding)
- CD19 (CD19 molecule)
- RBL2 (RB transcriptional corepressor like 2)
- BCR (BCR activator of RhoGEF and GTPase)
- ELL (elongation factor for RNA polymerase II)
- EIF4E (eukaryotic translation initiation factor 4E)
- MTOR (mechanistic target of rapamycin kinase)
- MDM2 (MDM2 proto-oncogene)
- PTEN (phosphatase and tensin homolog)
- RAF1 (Raf-1 proto-oncogene, serine/threonine kinase)
- TSC2 (TSC complex subunit 2)

Study: PMC6005849
